Bart-Pumphrey syndrome
Xenopus laevis, Alliance of Genome Resources disease annotations

A syndrome that is characterized by leukonychia, wart-like skin growths, palmoplantar keratoderma and hearing loss, has material basis in heterozygous mutation in the GJB2 gene on chromosome 13q12.

Identifier: DOID:0050658
Synonyms: BAPS; knuckle pads, leukonychia, and sensorineural deafness; knuckle pads, leukonychia, deafness, and keratosis palmoplantaris
Parent terms: is a autosomal dominant disease; is a sensorineural hearing loss; is a syndrome; is a palmoplantar keratosis; is a Multiple Abnormalities
Evidence codes: IEA electronic annotation

Associated genes (2):
- gjb2.S (gap junction protein beta 2 S homeolog): implicated via orthology, IEA based on GJB2 (Hsa)
- gjb2.L (gap junction protein beta 2 L homeolog): implicated via orthology, IEA based on GJB2 (Hsa)
